Transcription factor: HOXB6 (homeobox B6)
Species: Homo sapiens
Database: ChEA3 tissue library, lung
Content: genes co-expressed with the factor in samples of this tissue

Co-expressed genes (300):
HOXB3, GPR176, P3H3, MXRA8, EVA1B, CLIP2, FOXL1, LARP6, SYDE1, MAGED4B, LOXL1, RGMB, HOXB4, DKK3, SCN9A, CSDC2, WNT5B, DRP2, CLMP, RTL8C, AK5, MAP1A, TMEM158, GPX8, MFGE8,
NTF3, AP2A1, TRAM2, CSPG4, GPSM1, EFEMP2, SEPTIN11, FKBP10, PCDHGA7, PCDHGB4, ANO4, DBN1, WNT5A, FLNC, ANO10, CLIP3, PLOD3, KDELR3, PCOLCE, PLOD1, TUBB3, TSLIG3A, LPAR1, CHAC1, SLC39A13,
DCTN1, NID2, FZD2, FAP, GLI2, SCARA3, CHPF2, CORO2B, BCAR1, SCARF2, FRMD6, PRRX2, GREM1, TNFRSF10D, CEND1, LTBP1, MMP14, HOXB9, CHRM2, TRNP1, COL6A2, SEC61A1, CERCAM, COL12A1, MARVELD1,
TTYH3, MEIS3, FAM20C, GABRB1, EMILIN1, PARVA, FAM114A1, FMN2, VEGFC, AC008522.1, EDA2R, RAB11FIP5, SEC13, ARSJ, HOXB8, ITGA5, SALL1, SERPINH1, RP11-100G15.7, LOXL2, FOXD1, RHBDF1, RUSC2, FBN1, COL6A3,
CD248, RP11-1166P10.1, LAMB1, SCN8A, ECM1, RAB34, FGFR1, FST, CDK15, PCDHGB5, TMEM200A, CALU, GALNT5, SMPD1, MAP4, KIF7, EHD2, PDLIM7, ATP8B2, LOX, CNTNAP1, TPM2, KIRREL1, ADAMTS2, COL1A2,
TMEM240, ANXA6, DDR2, EVI5L, NT5DC2, PCDHGC5, TWIST2, B3GNT9, LRRC17, ADGRA2, EYA4, COL1A1, CDR2L, MARCHF4, TMEM263, TMEM35A, TCEAL7, RAB3B, SMTN, ZBTB47, ARSB, RP11-486E2.1, IKBIP, IRS1, VAT1L,
ITGB1, VASN, SH2D5, SACS, COL6A1, ACO1, ALDH1L2, SPON2, TUBB6, ITGB5, CKAP4, GPR37, RIN1, BAALC, WLS, GALNT2, EXT1, GAS6, NPR2, TLN2, PIK3R2, IFNWP19, SGCB, AHRR, CEP170,
FNDC4, EIF2AK4, SHISA4, CDKN1A, TEAD1, SNPH, SCYL1, ZNF469, LGALS1, RAB23, NT5E, CTTNBP2, ARHGDIA, UBFD1, TPM1, YKT6, CLDN11, DSEL, DPYSL4, NUDT11, LINC02693, FGF2, CAVIN1, PXDN, FN1,
SEC23A, BACE1, PCDHGB3, SH3BP5L, HDLBP, ZNF703, SH3BP4, ALPK2, PSG5, SNAI2, P3H1, SND1, SRM, CLEC11A, TWSG1, ARHGAP23, HOMER3, SCRN1, ADAMTSL1, LRRC15, LMF2, PEA15, PLPPR2, SLC2A10, ARHGEF40,
RIC8A, EPHB2, PAMR1, CACNA2D1, LYPD1, KLC2, GJD3, TMTC1, FOXF2, PAPPA, MRC2, EPG5, DRAP1, MICAL2, PDE5A, SHANK1, SDF4, PCDH18, AEN, POFUT2, BDKRB1, TIMP2, FGD1, NPTX1, SLC25A1,
COPG1, TSPAN4, SCAF1, CCDC106, TOR4A, ZDHHC8, PGM3, GPC1, FAT1, ZMAT3, IL12A, KCNMA1, DIRAS1, DUSP14, FJX1, LRRC59, LZTS2, BDKRB2, ESPNL, NECTIN3, DIP2C, TPM4, CTIF, MAP4K4, UACA,
CARM1, ADAM9, WNT16, COPZ2, CHN1, CTHRC1, ACLY, RCN1P2, STK32B, KIFBP, MGAT5, GARS1, NES, AP1S1, PPM1AP1, LASP1, SEC24D, HS6ST1, FOXC2, ITGA11, RP11-579D7.8, ACTN1, EVC, LSS, ARSI
